Organism: Bos taurus
Source: Gene Ontology annotations
Aspect: biological process
Evidence codes: IBA biological aspect of ancestor; IEA electronic annotation; ISS sequence or structural similarity

Genes annotated directly (2):
- OSR1 (odd-skipped related transcription factor 1): involved in, ISS; IBA; IEA
- OSR2 (odd-skipped related transciption factor 2): involved in, IBA

Further genes annotated to more specific terms (1):
SEC61A1

GO term: pronephros development
The process whose specific outcome is the progression of the pronephros over time, from its formation to the mature structure. In mammals, the pronephros is the first of the three embryonic kidneys to be established and exists only transiently. In lower vertebrates such as fish and amphibia, the pronephros is the fully functional embryonic kidney and is indispensable for larval life.
Identifier: GO:0048793
Synonyms: pronephric kidney development
Parent terms: is a kidney development
Child terms with annotated genes: pronephric nephron development (1)
